Organism: Xenopus laevis
Source: Gene Ontology annotations
Aspect: molecular function
Evidence codes: IEA electronic annotation; ISS sequence or structural similarity

Genes annotated directly (1):
- mrtfa.S (myocardin related transcription factor A S homeolog): enables, ISS

Genes annotated directly: enables, IEA (4):
cobl.L, cobll1.L, cobll1.S, tmsb4x.L

GO term: actin monomer binding
Binding to monomeric actin, also known as G-actin.
Identifier: GO:0003785
Synonyms: G actin binding
Parent terms: is a actin binding
